microRNA set: NONHSAG004268
Species: Homo sapiens
Database: miEAA, NPInter mature

microRNAs (10):
hsa-miR-5688, hsa-miR-3139, hsa-miR-429, hsa-miR-200b-5p, hsa-miR-376c-3p, hsa-miR-28-3p, hsa-miR-539-3p, hsa-miR-495-3p, hsa-miR-494-3p, hsa-miR-200c-3p
